carbohydrate transmembrane transport
Homo sapiens, miEAA, miRPathDB GO Biological process mature

microRNAs (9):
- hsa-miR-126-3p
- hsa-miR-3678-5p
- hsa-miR-143-3p
- hsa-miR-203a-3p
- hsa-miR-184
- hsa-miR-451a
- hsa-miR-125a-5p
- hsa-miR-4323
- hsa-miR-145-5p
